AU565
Homo sapiens, Harmonizome dataset CCLE Cell Line Gene Mutation Profiles

Set type: cell line
Association: gene-cell line associations by mutation of gene in cell line
Measurement: gene mutation by hybrid capture sequencing

Genes (111):
AAK1, ACACA, ADAM17, ADAM28, ADAMTSL3, AFF1, AKAP12, AKAP9, ALS2, BCR, BMP2K, BMPR2, BTG1, BUB1B, CACNB2, CCL3, CCNA1, CDK11B, CDK13, CDK18, CDKL5, CEP43, CLTCL1, CNTRL, COL18A1,
COQ8A, CSNK1A1L, CTBP2, CXCL12, DBF4, DDR2, DYRK4, EDN1, EIF4A2, EPHA5, ERBB3, ERCC3, ETV1, FASN, FLI1, FMN2, FN1, GAB1, GLI1, GPC3, GPHN, GRIA3, GRIN2A, GUCY2C, HEPH,
HERC2, HIF1A, HNRNPH1, IKBKE, ILK, ITPR2, KIT, KMT2C, LMTK1, LRP2, MAML3, MAP3K14, MCM3AP, MLLT10, MSH5, MST1R, MTMR11, MYO3A, NCAM1, NFIA, NPR1, NR1H2, NUP214, OBSCN, PAX3,
PDE4DIP, PGR, PKHD1, PLEKHA5, POU5F1, PRCC, PRKCQ, PRKDC, PSEN2, RAPGEF2, RIPK3, SEPTIN9, SIRT1, SLC6A8, SMAD4, SOS1, SPRY2, SPTAN1, SRF, SRPK1, SS18, STAT5B, STK17B, STK31, TMEM123,
TMPO, TNIK, TNRC6B, TP53, TP63, TRAF2, TRIM67, TTN, VEGFA, VEGFC, VPS13B
